Disease: Galloway-Mowat syndrome 10
Species: Homo sapiens
Database: Alliance of Genome Resources disease annotations
Description: A Galloway-Mowat syndrome characterized by onset of symptoms soon after birth that has material basis in homozygous or compound heterozygous mutation in the YRDC gene on chromosome 1p34.
Identifier: DOID:0061293
Synonyms: GAMOS10; YRDC-RELATED CONDITION
Parent terms: is a autosomal recessive disease; is a Galloway-Mowat syndrome
Evidence codes: IAGP association of genotype and phenotype

Associated genes (1):
- YRDC (yrdC N6-threonylcarbamoyltransferase domain containing): implicated, IAGP
